GO term: peptidyl-glutamine methylation
Species: Mus musculus
Database: Gene Ontology annotations
Description: The addition of a methyl group to a glutamine residue in a protein.
Identifier: GO:0018364
Parent terms: is a protein methylation
Aspect: biological process
Evidence codes: ISO sequence orthology

Genes annotated directly (1):
- Trmt112 (tRNA methyltransferase 11-2): involved in, ISO
